Organism: Homo sapiens
Source: DisGeNET, all sources
Class: Finding

Score 0.1 to 0.3 (111):
- ACAT2 (acetyl-CoA acetyltransferase 2)
- ADH1C (alcohol dehydrogenase 1C (class I), gamma polypeptide)
- AKT1 (AKT serine/threonine kinase 1)
- ALX3 (ALX homeobox 3)
- CACNA1S (calcium voltage-gated channel subunit alpha1 S)
- CREBBP (CREB binding lysine acetyltransferase)
- CTBP1 (C-terminal binding protein 1)
- DRD5 (dopamine receptor D5)
- EP300 (EP300 lysine acetyltransferase)
- FGFR1 (fibroblast growth factor receptor 1)
- FGFR3 (fibroblast growth factor receptor 3)
- FOXG1 (forkhead box G1)
- FLNB (filamin B)
- MTOR (mechanistic target of rapamycin kinase)
- GATA1 (GATA binding protein 1)
- GBA1 (glucosylceramidase beta 1)
- GJA5 (gap junction protein alpha 5)
- GJA8 (gap junction protein alpha 8)
- GLI2 (GLI family zinc finger 2)
- GLUD2 (glutamate dehydrogenase 2)
- GNAQ (G protein subunit alpha q)
- GNAS (GNAS complex locus)
- HLA-DRB1 (major histocompatibility complex, class II, DR beta 1)
- HRAS (HRas proto-oncogene, GTPase)
- IGF2 (insulin like growth factor 2)
- SNHG14 (small nucleolar RNA host gene 14)
- IRF6 (interferon regulatory factor 6)
- JAK2 (Janus kinase 2)
- KIT (KIT proto-oncogene, receptor tyrosine kinase)
- KRAS (KRas proto-oncogene, GTPase)
- LETM1 (leucine zipper and EF-hand containing transmembrane protein 1)
- MAPT (microtubule associated protein tau)
- MECP2 (methyl-CpG binding protein 2)
- MEF2C (myocyte enhancer factor 2C)
- MYC (MYC proto-oncogene, bHLH transcription factor)
- NDN (necdin, MAGE family member)
- NFIA (nuclear factor I A)
- NFIX (nuclear factor I X)
- NRAS (NRAS proto-oncogene, GTPase)
- NR4A2 (nuclear receptor subfamily 4 group A member 2)
- OGG1 (8-oxoguanine DNA glycosylase)
- PAFAH1B1 (platelet activating factor acetylhydrolase 1b regulatory subunit 1)
- PCSK1 (proprotein convertase subtilisin/kexin type 1)
- PDGFRA (platelet derived growth factor receptor alpha)
- PIK3CA (phosphatidylinositol-4,5-bisphosphate 3-kinase catalytic subunit alpha)
- PSEN1 (presenilin 1)
- ALDH18A1 (aldehyde dehydrogenase 18 family member A1)
- RB1 (RB transcriptional corepressor 1)
- RPS6KA3 (ribosomal protein S6 kinase A3)
- RPS14 (ribosomal protein S14)
- ATXN2 (ataxin 2)
- ATXN8OS (ATXN8 opposite strand lncRNA)
- SDHB (succinate dehydrogenase complex iron sulfur subunit B)
- SDHC (succinate dehydrogenase complex subunit C)
- SIX3 (SIX homeobox 3)
- SKI (SKI proto-oncogene)
- SNRPN (small nuclear ribonucleoprotein polypeptide N)
- STK11 (serine/threonine kinase 11)
- TBP (TATA-box binding protein)
- HNF1A (HNF1 homeobox A)
- HNF1B (HNF1 homeobox B)
- TSC1 (TSC complex subunit 1)
- TSC2 (TSC complex subunit 2)
- TSHR (thyroid stimulating hormone receptor)
- UBE3A (ubiquitin protein ligase E3A)
- SUMO1 (small ubiquitin like modifier 1)
- VHL (von Hippel-Lindau tumor suppressor)
- WHCR (Wolf-Hirschhorn syndrome)
- NSD2 (nuclear receptor binding SET domain protein 2)
- MKRN3 (makorin ring finger protein 3)
- STX16 (syntaxin 16)
- BCL10 (BCL10 immune signaling adaptor)
- HERC2 (HECT and RLD domain containing E3 ubiquitin protein ligase 2)
- SNCAIP (synuclein alpha interacting protein)
- SEMA3E (semaphorin 3E)
- PTDSS1 (phosphatidylserine synthase 1)
- MKRN3-AS1 (MKRN3 antisense RNA 1)
- TUBB4A (tubulin beta 4A class IVa)
- RAI1 (retinoic acid induced 1)
- CPLX1 (complexin 1)
- RNF139 (ring finger protein 139)
- KIF1B (kinesin family member 1B)
- SPECC1L (sperm antigen with calponin homology and coiled-coil domains 1 like)
- NPAP1 (nuclear pore associated protein 1)
- NIPBL (NIPBL cohesin loading factor)
- SIN3A (SIN3 transcription regulator family member A)
- ZBTB20 (zinc finger and BTB domain containing 20)
- TINF2 (TERF1 interacting nuclear factor 2)
- COQ2 (coenzyme Q2, polyprenyltransferase)
- CDON (cell adhesion associated, oncogene regulated)
- ADA2 (adenosine deaminase 2)
- FGFRL1 (fibroblast growth factor receptor like 1)
- NLGN3 (neuroligin 3)
- MAGEL2 (MAGE family member L2)
- CHD7 (chromodomain helicase DNA binding protein 7)
- NLGN4X (neuroligin 4 X-linked)
- NSD1 (nuclear receptor binding SET domain protein 1)
- EHMT1 (euchromatic histone lysine methyltransferase 1)
- LMNB2 (lamin B2)
- SLC49A4 (solute carrier family 49 member 4)
- SHANK3 (SH3 and multiple ankyrin repeat domains 3)
- TOE1 (target of EGR1, exonuclease)
- PWAR1 (Prader Willi/Angelman region RNA 1)
- GNAS-AS1 (GNAS antisense RNA 1)
- FLCN (folliculin)
- H19 (H19 imprinted maternally expressed transcript)
- KANSL1 (KAT8 regulatory NSL complex subunit 1)
- SNORD115-1 (small nucleolar RNA, C/D box 115-1)
- PWRN1 (Prader-Willi region non-protein coding RNA 1)
- SNORD116-1 (small nucleolar RNA, C/D box 116-1)
- KCNJ18 (potassium inwardly rectifying channel subfamily J member 18)

Disease: Isolated cases
UMLS: C1853237
